FAM111A (Homo sapiens): relations recorded in curated interaction databases

FAM111A interacts with ABT1 (BioGRID) [PMID 33961781]; BRCA1 (IntAct/BioGRID) [PMID 29656893]; CDC23 (IntAct/BioGRID) [PMID 26496610]; CGAS (BioGRID) [PMID 30471916]; FBXW7 (IntAct) [PMID 34591642]; FGFBP1 (BioGRID) [PMID 33961781]; H1-1 (BioGRID) [PMID 33961781]; H1-4 (BioGRID) [PMID 33961781]; H1-7 (BioGRID) [PMID 33961781]; H2AC11 (BioGRID) [PMID 33961781]; H2AC13 (BioGRID) [PMID 33961781]; H2AC15 (BioGRID) [PMID 33961781]; H2AC16 (BioGRID) [PMID 33961781]; H2AC17 (BioGRID) [PMID 33961781]; H2AC4 (BioGRID) [PMID 33961781]; H2AC8 (BioGRID) [PMID 33961781]; HNRNPL (BioGRID) [PMID 28611215]; IL17B (BioGRID) [PMID 33961781]; LIN28A (BioGRID) [PMID 33961781]; LYAR (BioGRID) [PMID 33961781]; MAGEB2 (BioGRID) [PMID 33961781]; MKI67 (IntAct/BioGRID) [PMID 26949251]; MYBBP1A (BioGRID) [PMID 33961781]; NAXD (BioGRID) [PMID 33961781]; NCSTN (IntAct/BioGRID) [PMID 26496610].
FAM111A interacts with NEIL1 (BioGRID) [PMID 33961781]; NOP56 (IntAct/BioGRID) [PMID 26496610]; NPM1 (BioGRID) [PMID 33961781]; NPM3 (BioGRID) [PMID 33961781]; NR2C2 (BioGRID) [PMID 30463901]; PRKN (BioGRID) [PMID 35509820]; PRKRA (BioGRID) [PMID 33961781]; PRNP (BioGRID) [PMID 36543142]; PURG (BioGRID) [PMID 33961781]; RAF1 (BioGRID) [PMID 36244648]; RARA (BioGRID) [PMID 33961781]; RBM4B (BioGRID) [PMID 33961781]; RNF151 (BioGRID) [PMID 33961781]; RNF4 (BioGRID) [PMID 29180619]; RPL10 (BioGRID) [PMID 33961781]; RPL10A (BioGRID) [PMID 33961781]; RPL11 (BioGRID) [PMID 33961781]; RPL13 (BioGRID) [PMID 33961781]; RPL13A (BioGRID) [PMID 33961781]; RPL14 (BioGRID) [PMID 33961781]; RPL19 (BioGRID) [PMID 33961781]; RPL23A (BioGRID) [PMID 33961781]; RPL28 (BioGRID) [PMID 33961781]; RPL3 (BioGRID) [PMID 33961781]; RPL30 (BioGRID) [PMID 33961781].
FAM111A interacts with RPL31 (BioGRID) [PMID 33961781]; RPL35 (BioGRID) [PMID 33961781]; RPL4 (BioGRID) [PMID 33961781]; RPL7A (BioGRID) [PMID 33961781]; RPL8 (BioGRID) [PMID 33961781]; RPLP0 (BioGRID) [PMID 33961781]; RPS10 (BioGRID) [PMID 33961781]; RPS2 (BioGRID) [PMID 33961781]; RPS6 (BioGRID) [PMID 33961781]; SF3A1 (IntAct/BioGRID) [PMID 30021884]; SRP14 (BioGRID) [PMID 33961781]; SRSF1 (BioGRID) [PMID 33961781]; SRSF5 (BioGRID) [PMID 33961781]; SRSF6 (BioGRID) [PMID 33961781]; SURF6 (BioGRID) [PMID 33961781]; TP53 (IntAct/BioGRID) [PMID 28514442, 33961781, 34591642]; ZC3H10 (BioGRID) [PMID 33961781]; ZC3H3 (BioGRID) [PMID 33961781]; ZNF346 (BioGRID) [PMID 33961781]; ZNF668 (BioGRID) [PMID 33961781].